microRNA set: 4933426M11Rik
Species: Mus musculus
Database: miEAA, miRTarBase mature

microRNAs (7):
mmu-miR-181a-5p, mmu-miR-223-3p, mmu-miR-34b-5p, mmu-miR-324-3p, mmu-miR-24-3p, mmu-miR-149-5p, mmu-miR-758-3p
